# PIP3EA

Organism: Homo sapiens
Source: Probes & Drugs

Targets (9):
- ADRA1B (adrenoceptor alpha 1B): biochemical pActivity 7.01
- DRD1 (dopamine receptor D1): biochemical pActivity 4.7
- DRD4 (dopamine receptor D4): biochemical pActivity 8.55; cellular pActivity 8.52
- DRD3 (dopamine receptor D3): cellular pActivity 5.41
- ADRA1A (adrenoceptor alpha 1A): biochemical pActivity 7.01
- DRD2 (dopamine receptor D2): biochemical pActivity 6.4; cellular pActivity 6.03
- HTR2A (5-hydroxytryptamine receptor 2A): biochemical pActivity 5.23
- ADRA1D (adrenoceptor alpha 1D): biochemical pActivity 7.01
- HTR1A (5-hydroxytryptamine receptor 1A): biochemical pActivity 5.66
